Organism: Caenorhabditis elegans
Source: WormBase phenotype annotations

Genes whose perturbation gives this phenotype (4):
- adp-1: (allele) WBPaper00005150
- apl-1 (Amyloid-beta-like protein): (allele) WBPaper00041335
- gpc-1 (Guanine nucleotide-binding protein subunit gamma): (allele) WBPaper00005150
- osm-9 (Ion transport domain-containing protein): (allele) WBPaper00005150

Phenotype: sodium acetate adaptation defective
Animals do not exhibit characteristic chemoattractive desensitization to sodium acetate in a time-concentration dependent and reversible manner compared to control.
Identifier: WBPhenotype:0001445
Parent terms: is a aqueous adaptation defective
